# Dsl1/NZR complex

Organism: Gallus gallus
Source: Gene Ontology annotations
Aspect: cellular component
Evidence codes: IBA biological aspect of ancestor; IEA electronic annotation

A multisubunit tethering complex, i.e. a protein complex involved in mediating the initial interaction between vesicles and the membranes with which they fuse, that is involved in trafficking from the Golgi apparatus to the ER. In Saccharomyces cerevisiae the Dsl1p complex contains Dsl1p, Tip20p, and Sec39p.

Genes annotated directly (3):
- NBAS (neuroblastoma amplified sequence): part of, IBA; IEA
- RINT1 (RAD50 interactor 1): part of, IEA; IBA
- ZW10 (zw10 kinetochore protein): part of, IBA

Identifier: GO:0070939
Synonyms: Dsl1p complex; NZR complex
Parent terms: is a vesicle tethering complex; is a endoplasmic reticulum protein-containing complex
